Organism: Homo sapiens
Source: ChEA3 tissue library, fibroblast
Content: genes co-expressed with the factor in samples of this tissue

Co-expressed genes (300):
BARHL2, PRDM13, HOXD13, EN2, PDX1, E2F6P4, HEY1, POU4F1, NKX2-5, NKX2-4, RPS2, LBX1, RHOXF1P3, AMOT, CD207, ESX1, CA2, HMX1, ZNF768, RP6-24A23.6, NUP62CL, RADX, SPINK2, IRS4, SMIM45,
CLEC4F, CA8, SHISA8, HOXB9, SPDYC, HS6ST2, ZCCHC12, DUSP15, RPS4X, DADB-110M10.7, XXBAC-BPG32J3.19, ZNF703, FOXC1, GBX1, RPL39, HAPLN2, GPR27, CYP4F32P, KRTAP19-1, FLT4, NHLH2, CKMT1B, CDC25A, FOXN4, MAGEB18,
TUBBP5, BCOR, RHOXF1P1, CDC7, PARP1, PYGL, OLIG1, RHOXF1, RNF138, CSPG5, TOMM20, GSTM3P1, DUSP9, SLAIN1, CBY2, CRYGD, HELT, IGLVIVOR22-1, PRSS30P, DHFR, RBM11, CSNK1E, RPL4, RAC3, ZNF711,
EXO1, CKMT1A, FOXRED2, RP11-364B14.3, EEF1G, H1-0, TSC22D3, NUP133, AP000936.1, RPL41P2, KLHL14, TAS2R2, DIPK1B, BEX2, CEBPA, COQ8A, RPL36A, PLS3, CDT1, RPRD1A, BMP7, MAGEB2, EMD, TRAV19, CEBPG,
PRRT4, RPL29, HDAC1, DMRT3, ZNF24, PROK2, OLIG2, SLC44A5, AK2, GPC3, FAM199X, COCH, GPR50, SCML1, RACK1, USP1, TP73, EZHIP, MAPK15, RPSA, MAZ, MZT1, CCDC117, CKB, PAN2,
LBR, LRATD2, MYO3A, DPYSL5, HPCAL4, HMGN1, HOOK1, MNX1, ALDH5A1, GLO1, SOWAHA, ABCC8, AMBN, MAGEA2B, NUP210, TMEM74B, NRARP, COL2A1, H2BW1, EMX1, HNRNPA1, ZNF664, RPS6, LRFN1, SERBP1,
RP5-862P8.2, TAF5L, ZBTB33, ZBBX, MIEF1, SNX10, RPL24, PNMA8A, HOXC13, KHDRBS1, ISYNA1, RP11-214N15.5, RPS15AP9, RBBP4, DACH1, RPL34P33, RP11-126D17.1, RP11-305L7.5, NKRF, AGTR2, NUP205, C2orf72, SYNGR4, RP11-538P18.1, CYCSP48,
MST1, CRYGFP, KRT8P5, CALCB, YARS1, AC006445.6, RPA2, ANKRD34B, RP11-272G22.2, PGAM1P2, RPL36AP6, NCBP2L, RP11-147K6.2, RP11-452K20.1, PRR14, JAG2, PKMP4, LHX6, CTB-85P21.1, RP11-313E4.1, RP11-44N17.1, RPS7P6, TRAV18, PKLR, PGK1P2,
ADCK2, PYCR2, RBBP7, PPP1R8, RP11-1029M24.1, HES4, GAPDHP29, CNPY1, POTEKP, DENND11, MARCKSL1, AC099535.4, GAPDHP44, SMC1A, PTP4A1P2, PHF10, CRHR1, RP11-543B16.2, RPL17P51, RFC5, HMGA1P6, MYBL2, RP11-388B24.4, AL589743.1, HAND1,
RP11-296A18.5, VARS2, RPL3, RPS8P6, RASGEF1C, DARS2, RPSAP28, LIN9, RPSAP11, MAPK8IP2, CTC-260E6.2, MAP7D2, RP11-229A12.2, FANCI, GNAI2P1, RPL8, EPB41, GRK6, CPVL, RP11-30K9.7, TBPL2, RP11-8J9.5, TUBB8P6, ACTR3P3, KCNJ4,
ZBED10P, LONRF3, RPS18, RPS7, RP4-580O19.2, RP11-343B5.1, GAPDHP63, DPP3P1, AC004854.5, LA16C-60H5.7, RPL18, RPL7P5, DIS3, HOXD10, CNN2P10, AHCYP5, GLB1L2, GALNT13, ZNF503, BEX5, RP11-104D3.2, CTC-448F2.3, OBI1, PDXP, NUS1P4,
ALX1, RPL7A, CA3, AC068137.13, RP11-204K16.1, RPS15AP25, DCLRE1A, AD000091.3, EEF1A1P24, RPS4XP21, DDX17, TBC1D4, HPRT1P2, RRP1B, LUZP4, RPS17, FAM89A, PHF6, CRYGC, HNRNPA3, HIC2, RPS2P5, RPL9, RP11-252C24.2, GLA

Transcription factor: CDX2 (caudal type homeobox 2)
